NONMMUG016944
Mus musculus, miEAA, NPInter mature

microRNAs (5):
- mmu-miR-758-3p
- mmu-miR-153-3p
- mmu-miR-296-5p
- mmu-miR-876-5p
- mmu-miR-382-5p
